Gene list: MP_ABNORMAL_SYSTEMIC_ARTERIAL_BLOOD_PRESSURE_REGULATION
Species: Mus musculus
Database: MSigDB 2026.2.Mm, Mammalian Phenotype Ontology
Description: anomaly in the process that modulates the force with which blood travels through the systemic arterial circulatory system
Exact source: MP:0010697

Members (6):
Acvrl1, Bmal1, Clock, F2r, Ptgs1, Tph2
